Disease: Male Pseudohermaphroditism
Species: Homo sapiens
Database: DisGeNET, all sources
UMLS: C0238395
Class: Congenital Abnormality

Score 0.3 or more (3):
NR5A1 CYP11A1 LHCGR

Score 0.1 to 0.3 (39):
AR, AMH, HSD17B3, WT1, NR0B1, CYP17A1, AMHR2, ATRX, AKR1C4, COX7B, CYB5A, AKR1C2, DMRT1, HCCS, MNX1, HSD3B2, MAP3K1, POR, SOX9, SRY, RPGRIP1L, B9D1, DHH, WDPCP, TMEM216,
NDUFB11, MKS1, CEP55, HHAT, RPGRIP1, CC2D2A, TMEM231, CSPP1, TCTN2, CEP290, B9D2, TMEM107, CBX2, TMEM67

Score below 0.1, mostly text-mined (8):
SRD5A2 HSD17B7 DHRS11 HSD17B13 CHST3 SPATA7 LGR6 HSD11B1L
